response to sodium phosphate
Mus musculus, Gene Ontology annotations

Any process that results in a change in state or activity of a cell or an organism (in terms of movement, secretion, enzyme production, gene expression, etc.) as a result of a sodium phosphate stimulus.

Identifier: GO:1904383
Parent terms: is a response to salt
Child terms with annotated genes: cellular response to sodium phosphate (1)
Aspect: biological process
Evidence codes: IDA direct assay; IEA electronic annotation; IGI genetic interaction; IMP mutant phenotype; ISO sequence orthology

Genes annotated directly (12):
- Alpl (alkaline phosphatase, liver/bone/kidney): involved in, IGI with Enpp1 (part of bone mineralization; part of phosphate ion homeostasis; occurs in osteoblast) PMID:12082181; IMP (part of bone mineralization; part of phosphate ion homeostasis; occurs in osteoblast) PMID:12082181; IDA PMID:23523568
- Phex (phosphate regulating endopeptidase homolog, X-linked): involved in, IEA
- Fgf23 (fibroblast growth factor 23): involved in, IDA PMID:23523568
- Abcc6 (ATP-binding cassette, sub-family C member 6): involved in, IGI with Abcc6 (part of inhibition of non-skeletal tissue mineralization; occurs in metanephros) PMID:24732453; IGI with Enpp1 (part of inhibition of non-skeletal tissue mineralization; occurs in metanephros) PMID:24732453; IMP (part of inhibition of non-skeletal tissue mineralization; occurs in metanephros) PMID:24732453
- Enpp1 (ectonucleotide pyrophosphatase/phosphodiesterase 1): involved in, IGI with Alpl (part of bone mineralization; part of phosphate ion homeostasis; occurs in osteoblast) PMID:12082181; IMP (part of bone mineralization; part of phosphate ion homeostasis; occurs in osteoblast) PMID:12082181; IMP (part of bone mineralization; part of phosphate ion homeostasis; part of calcium ion homeostasis; occurs in extracellular region) PMID:12817751; IMP PMID:23523568; 7 more
- Hnrnpd (heterogeneous nuclear ribonucleoprotein D): involved in, ISO
- Ednrb (endothelin receptor type B): involved in, IMP (part of regulation of blood pressure; part of renal sodium excretion) PMID:16868309
- Runx2 (runt related transcription factor 2): involved in, IDA PMID:23523568
- Fgfr3 (fibroblast growth factor receptor 3): involved in, IDA PMID:23523568; IGI with Fgfr1 PMID:23523568; IGI with Fgfr3 PMID:23523568
- Ank (progressive ankylosis): involved in, IMP (part of bone mineralization; part of phosphate ion homeostasis; part of calcium ion homeostasis; occurs in extracellular region) PMID:12817751
- Slc34a1 (solute carrier family 34 (sodium phosphate), member 1): involved in, IGI with Slc34a1 PMID:28704395; IGI with Enpp1 PMID:28704395; IMP PMID:28704395
- Fgfr1 (fibroblast growth factor receptor 1): involved in, IDA PMID:23523568; IGI with Fgfr1 PMID:23523568; IGI with Fgfr3 PMID:23523568
